# GO0003180 aortic valve morphogenesis

Organism: Rattus norvegicus
Source: miEAA, miRWalk GO mature

microRNAs (1):
rno-miR-34a-5p
